Organism: Mus musculus
Source: miEAA, miRTarBase mature

microRNAs (5):
- mmu-miR-223-3p
- mmu-miR-181a-5p
- mmu-miR-344f-5p
- mmu-miR-677-5p
- mmu-miR-667-3p

microRNA set: Trim9
